# P04384 Gamma aminobutyric acid synthesis

Organism: Rattus norvegicus
Source: miEAA, miRWalk Pathways mature

microRNAs (1):
rno-miR-23a-3p
